# polydactyly

Organism: Rattus norvegicus
Source: Alliance of Genome Resources disease annotations
Evidence codes: IAGP association of genotype and phenotype; IEA electronic annotation

A physical disorder that is characterized by the presence of more than five fingers per hand or five toes per foot.

Associated genes (6):
- Cibar1 (CBY1 interacting BAR domain containing 1): implicated via orthology, IEA based on Cibar1 (Mmu)
- Gli3 (GLI family zinc finger 3): implicated via orthology, IEA based on GLI3 (Hsa)
- Map3k20 (mitogen-activated protein kinase kinase kinase 20): implicated via orthology, IEA based on MAP3K20 (Hsa)
- Max (MYC associated transcriptional regulator X): implicated via orthology, IEA based on MAX (Hsa)
- Shh (sonic hedgehog signaling molecule): implicated via orthology, IEA based on SHH (Hsa)
- Zbtb16 (zinc finger and BTB domain containing 16): implicated, IAGP (Zbtb16<Lx>) PMID:19191224; IAGP PMID:19191224

Further genes annotated to more specific terms (33):
- Hyls1 (HYLS1, centriolar and ciliogenesis associated)
- Kif7 (kinesin family member 7)
- Dynlt2b-ps1 (dynein light chain Tctex-type 2B, pseudogene 1)
- 4933427D14Rikl (RIKEN cDNA 4933427D14 gene like)
- Smarcad1 (SNF2 related chromatin remodeling ATPase with DExD box 1)
- Intu (inturned planar cell polarity protein)
- Hoxa13 (homeo box A13)
- Tmem107 (transmembrane protein 107)
- Ttc21b (tetratricopeptide repeat domain 21B)
- Ift81 (intraflagellar transport 81)
- Dync2i1 (dynein 2 intermediate chain 1)
- Nek1 (NIMA-related kinase 1)
- Ift140 (intraflagellar transport 140)
- Dync2li1 (dynein cytoplasmic 2 light intermediate chain 1)
- Dync2h1 (dynein cytoplasmic 2 heavy chain 1)
- Lmbr1 (limb development membrane protein 1)
- Gli1 (GLI family zinc finger 1)
- Cep290 (centrosomal protein 290)
- Dynlt2b (dynein light chain Tctex-type 2B)
- Ift80 (intraflagellar transport 80)
- Ift172 (intraflagellar transport 172)
- Dync2i2 (dynein 2 intermediate chain 2)
- Mkks (MKKS centrosomal shuttling protein)
- Kiaa0586 (KIAA0586 homolog)
- Wdr35 (WD repeat domain 35)
- Ift43 (intraflagellar transport 43)
- Xylt1 (xylosyltransferase 1)
- Cep120 (centrosomal protein 120)
- Gli2 (GLI family zinc finger 2)
- Wdr19 (WD repeat domain 19)
- Cant1 (calcium activated nucleotidase 1)
- Ift52 (intraflagellar transport 52)
- Fgf4 (fibroblast growth factor 4)

Identifier: DOID:1148
Synonyms: hyperdactyly; polydactylia; polydactylias; polydactylies; polydactylism
Parent terms: is a physical disorder; is a Congenital Limb Deformities
Child terms with annotated genes: asphyxiating thoracic dystrophy (22); hydrolethalus syndrome (2); Desbuquois dysplasia (2); Meckel syndrome 4 (1); Meckel syndrome 13 (1); Culler-Jones syndrome (1); holoprosencephaly 9 (1); McKusick-Kaufman syndrome (1); hypoplastic or aplastic tibia with polydactyly (2); syndactyly type 4 (2); Postaxial Polydactyly (1); Preaxial Polydactyly (5); Pallister-Hall syndrome (2)
